GO term: regulation of cellular localization
Species: Sus scrofa
Database: Gene Ontology annotations
Description: Any process that modulates the frequency, rate or extent of a process in which a cell, a substance, or a cellular entity is transported to, or maintained in a specific location within or in the membrane of a cell.
Identifier: GO:0060341
Synonyms: regulation of cellular localisation
Parent terms: is a regulation of localization; is a regulation of cellular process
Regulates: regulates cellular localization
Child terms with annotated genes: regulation of calcium ion transport into cytosol (6); regulation of intracellular transport (135); regulation of insulin secretion involved in cellular response to glucose stimulus (27); regulation of protein targeting to membrane (12); regulation of iron ion import across plasma membrane (1); regulation of protein localization to membrane (97); regulation of ribonucleoprotein complex localization (5)
Aspect: biological process
Evidence codes: IBA biological aspect of ancestor; ISS sequence or structural similarity

Genes annotated directly (1):
- CAMK2D (calcium/calmodulin dependent protein kinase II delta): involved in, ISS

Genes annotated directly: involved in, IBA (4):
- KIAA1614 (KIAA1614)
- PARD6A (par-6 family cell polarity regulator alpha)
- PARD6B (par-6 family cell polarity regulator beta)
- PARD6G (par-6 family cell polarity regulator gamma)

Further genes annotated to more specific terms (261):
ABCA12, ABCA2, ABCC8, ACSL3, ACTB, ADAM10, ADCY5, ADRA2A, AKAP5, AKAP8L, ALDOA, APOD, AR, ARF6, ARFIP1, ARHGAP1, ARHGAP44, ARHGAP8, ARHGEF16, ARRB1, ARV1, ATP2B4, ATP9A, B3GAT3, BAG3,
BAIAP3, BARD1, BORCS5, BRSK2, C2CD2L, CACNA2D1, CACNG4, CAMK2B, CAMK2G, CD81, CDH1, CDH2, CEMIP, CEP131, CEP290, CHP2, CIB1, CLIP3, CLN3, CNPY4, CNST, CPLX1, CRYAA, DAB2, DDX39A,
DENND10, DHX9, DMAP1, DMTN, DNAJC13, DPP10, DSG1, DSG3, DYNC1H1, DYNLT2B, EFCAB7, EFNA5, EHD2, EIPR1, EMD, EP300, EPHA2, EPO, ERBB2, EZR, FAM170A, FAM76B, FERMT1, FRAT1, FYN,
FZD9, GAS1, GAS6, GBP1, GCG, GPC1, GPC2, GPC3, GPC4, GPC5, GPC6, GPER1, GRIPAP1, GRK2, HAP1, HCLS1, HDAC3, HHEX, HYAL2, ICE1, IL4, INPP5F, INS, INSIG1, IPO5,
IQSEC2, ISCU, ITGA3, ITGB1, ITGB1BP1, JUP, KCNB1, KIF20B, KIF5B, LAMA1, LAMP1, LDLRAP1, LEP, LOC110257570, LRP4, LRRC15, LRRK2, LYPLA1, LYPLAL1, MAP2K1, MAP2K2, MAVS, MDFIC, MESD, MFF,
MIEF2, MLC1, MLLT6, MLXIPL, MMP14, MSN, MUSK, MX2, MYLK2, NBEA, NEDD4, NETO1, NETO2, NF2, NFKBIA, NKD2, NR1D1, NR1H4, NRDE2, NSUN2, NUMA1, NUMB, NUP153, NUP214, NUS1,
OAZ2, OAZ3, OGT, P2RX4, P2RX7, PCM1, PCSK9, PDCD10, PDZK1, PGRMC1, PIK3R1, PIK3R2, PIM3, PKDCC, PKP1, PLA2G1B, PLA2G3, PLA2G4E, PLA2G6, PLK3, PLN, PLS1, PML, POPDC1, PPARG,
PPP2R5A, PPP3CB, PRKCI, PRP4K, PTPN1, PTPN14, PTPN22, PTPN23, RAB11A, RAB11FIP3, RAB21, RAB23, RACK1, RAMP3, RAN, RANGAP1, RANGRF, RAP1A, RAPGEF3, RDX, RFX6, RINT1, RIPOR1, RNF139, RUFY4,
SETD2, SH3TC2, SHISA5, SIRT6, SLC2A2, SLC9B2, SPAG5, SPTBN1, SQSTM1, SRC, SRI, STAC, STAC2, STAC3, STK11, STOM, STX11, STX18, STX4, STXBP4, TARDBP, TBC1D20, TCAF1, TGFB1, TMED2,
TMEM108, TMEM53, TMEM97, TNF, TNFAIP6, TNNC1, TPR, TRAF6, TREM2, TRIM28, TRIM58, TRPC3, TRPM5, TRPV4, TTC21B, UBR5, UHMK1, USP7, VAMP4, VIL1, VPS26B, VPS35, VPS4A, VTI1B, WNK1,
WNK3, WNK4, WNT3A, XPO4, ZBED6, ZDHHC18, ZDHHC2, ZDHHC5, ZDHHC7, ZFAND1, ZPR1
